GO term: mitochondrial electron transport, NADH to ubiquinone
Species: Macaca mulatta
Database: Gene Ontology annotations
Description: The transfer of electrons from NADH to ubiquinone that occurs during oxidative phosphorylation.
Identifier: GO:0006120
Synonyms: oxidative phosphorylation, NADH to ubiquinone
Parent terms: is a aerobic electron transport chain; part of mitochondrial ATP synthesis coupled electron transport
Aspect: biological process
Evidence codes: IBA biological aspect of ancestor; IEA electronic annotation

Genes annotated directly (3):
- NDUFA10 (NADH:ubiquinone oxidoreductase subunit A10): involved in, IEA; IBA
- NDUFS1 (NADH:ubiquinone oxidoreductase core subunit S1): involved in, IEA; IBA
- NDUFV2 (NADH:ubiquinone oxidoreductase core subunit V2): involved in, IEA; IBA

Genes annotated directly: involved in, IBA (6):
A0A5F7Z7D4 NDUFS2 NDUFB2 A0A5K1VQ37 LOC721639 NDUFB3

Genes annotated directly: involved in, IEA (14):
- NDUFS7 (NADH:ubiquinone oxidoreductase core subunit S7)
- NDUFA11 (NADH:ubiquinone oxidoreductase subunit A11)
- NDUFA8 (NADH:ubiquinone oxidoreductase subunit A8)
- ND3 (NADH dehydrogenase subunit 3)
- NDUFC2 (NADH:ubiquinone oxidoreductase subunit C2)
- NDUFS3 (NADH:ubiquinone oxidoreductase core subunit S3)
- A0A1D5RG69
- NDUFB8 (NADH:ubiquinone oxidoreductase subunit B8)
- TOPORS (TOP1 binding arginine/serine rich protein, E3 ubiquitin ligase)
- NDUFB9 (NADH:ubiquinone oxidoreductase subunit B9)
- ND5 (NADH dehydrogenase subunit 5)
- A0A1D5RE69
- ND4 (NADH dehydrogenase subunit 4)
- NDUFB6 (NADH:ubiquinone oxidoreductase subunit B6)

Genes annotated directly: involved in, IBA; IEA (4):
ND2, NDUFS6, NDUFS8, NDUFV1
